# TG(24:1(15Z)/18:0/24:1(15Z))

Organism: Homo sapiens
Source: Harmonizome dataset HMDB Metabolites of Enzymes
Set type: metabolite
Association: protein-metabolite associations by manual literature curation
Measurement: association by literature curation

Genes (34):
APOA1 APOA4 APOA5 APOB APOC3 APOE CD36 CEL CES1 CETP CPT1A CPT1B CPT2 DGAT1 DGAT2 LIPA LIPC LIPE LIPF LIPG LPL MGLL MOGAT1 MOGAT2 MOGAT3
MTTP P4HB PLB1 PNLIP PNLIPRP1 PNLIPRP2 PNPLA3 PNPLA4 SLC27A1

Link: http://www.hmdb.ca/metabolites/HMDB51965
